# HIF1A

Organism: Homo sapiens
Source: miEAA, NPInter precursor

microRNAs (6):
- hsa-mir-148a
- hsa-mir-107
- hsa-mir-148b
- hsa-mir-6807
- hsa-mir-206
- hsa-mir-411
